Organism: Homo sapiens
Source: Enrichr library Rare Diseases AutoRIF ARCHS4 Predictions
Set type: genes associated with a disease
Resource: https://amp.pharm.mssm.edu/geneshot/

Genes (200):
ADCY1, ADGRB2, ADGRL1, AFF4, AGAP1, AK5, AKAP11, AKT3, ANK2, APBA1, APBB1, APC, APLP1, APP, ARHGAP21, ARHGAP35, ARHGEF12, ARNT2, ATP1A3, ATP2B2, ATP2B3, ATP6V0A1, ATP9A, B3GAT1, BMPR2,
BRSK1, BSN, C14orf132, CADM2, CADM3, CALM3, CAMK2A, CAMK2N1, CAMSAP2, CDC42BPB, CDK5R1, CELF3, CEP170, CHD5, CHN1, CHRM1, CLASP2, CLIP3, CLSTN3, CORO2B, CPLX2, CTIF, DCLK1, DCTN1, DIRAS1,
DLG2, DLG4, DLGAP1, DNAJC6, DNM1, DNM3, DOCK3, DYNC1H1, ENC1, ENO2, EPB41L1, FAIM2, FAM131B, FAM163B, FAM168A, FAM219A, GABBR1, GALNT17, GDI1, GNAO1, GRIN1, GRIN2B, HECTD4, HERC1, HIPK2,
HPCAL4, IDS, KALRN, KCNA2, KCNC2, KCNJ9, KCNQ2, KIAA1549L, KIF1A, KIF1B, KIF3C, KIF5A, KLC1, LMTK2, LMTK3, LONRF2, LSAMP, MAP1A, MAP2, MAP4, MAPK8IP1, MAPK8IP2, MAPRE3, MAPT, MEGF8,
MGAT5B, MPPED1, MTCL2, MYO5A, MYT1L, NAPB, NCAM1, NCDN, NCKAP1, NCS1, NDFIP1, NDRG4, NEO1, NFASC, NMNAT2, NPTXR, NRCAM, NRXN1, NRXN2, NSG2, OLFM1, PAFAH1B1, PCDHGC5, PCLO, PDZD4,
PHF24, PIANP, PJA2, PKD1, PNMA8B, PPFIA2, PPP2R2C, PPP2R5B, PPP3R1, PREPL, PRKCE, PRRC2B, PSD, PTPN5, PTPRS, RAB6B, RBFOX2, RIMS3, RP3-403A15.5, RPH3A, RTN1, RTN3, RTN4, RUNDC3A, RUSC2,
SCAMP5, SCD5, SCN2A, SCN3B, SCN8A, SCRN1, SEPTIN3, SEPTIN5, SERINC1, SGIP1, SHC3, SLC12A5, SLC17A7, SLC1A2, SLC22A17, SLC6A17, SLC8A2, SNAP25, SNAP91, SNPH, SPOCK1, SPTAN1, SPTBN1, SPTBN2, SPTBN4,
STX1B, STXBP1, SULT4A1, SV2A, SYN1, SYN2, SYNJ1, SYP, SYT1, SYT11, TAFA5, THRA, TMEM151B, TMEM59L, TMOD2, TPPP, UNC13A, VSNL1, WDFY3, WNK1, YLPM1, YWHAG, YWHAH, ZBTB18, ZFYVE9

Gene list: Warburg micro syndrome
